# tacrolimus

Organism: Homo sapiens
Source: Harmonizome dataset GeneRIF Biological Term Annotations
Set type: biological term
Association: gene-biological term associations from literature-supported statements describing functions of genes
Measurement: association by literature curation

Genes (27):
- IL6 (interleukin 6)
- SLC2A4 (solute carrier family 2 member 4)
- ABCC2 (ATP binding cassette subfamily C member 2)
- NFATC2 (nuclear factor of activated T cells 2)
- TNFRSF8 (TNF receptor superfamily member 8)
- IL2 (interleukin 2)
- IL10 (interleukin 10)
- CYP3A4 (cytochrome P450 family 3 subfamily A member 4)
- JUN (Jun proto-oncogene, AP-1 transcription factor subunit)
- ITK (IL2 inducible T cell kinase)
- MITF (melanocyte inducing transcription factor)
- CYP2C19 (cytochrome P450 family 2 subfamily C member 19)
- KCNJ11 (potassium inwardly rectifying channel subfamily J member 11)
- PTPN22 (protein tyrosine phosphatase non-receptor type 22)
- POR (cytochrome p450 oxidoreductase)
- TP53 (tumor protein p53)
- PPP3R2 (protein phosphatase 3 regulatory subunit B, beta)
- FOXP3 (forkhead box P3)
- PPARA (peroxisome proliferator activated receptor alpha)
- ABCB1 (ATP binding cassette subfamily B member 1)
- CYP3A5 (cytochrome P450 family 3 subfamily A member 5)
- TLR4 (toll like receptor 4)
- TNF (tumor necrosis factor)
- C4BPA (complement component 4 binding protein alpha)
- IL18 (interleukin 18)
- NFATC1 (nuclear factor of activated T cells 1)
- AOC3 (amine oxidase copper containing 3)
